Organism: Bos taurus
Source: Gene Ontology annotations
Aspect: biological process
Evidence codes: IBA biological aspect of ancestor; IEA electronic annotation

Genes annotated directly (1):
- SHISA6 (shisa family member 6): involved in, IEA

Genes annotated directly: involved in, IBA (5):
CACNG3, CACNG4, CACNG5, CACNG7, CACNG8

GO term: postsynaptic neurotransmitter receptor diffusion trapping
The process by which diffusing neurotransmitter receptor becomes trapped at the postsynaptic specialization membrane. This is typically due to interaction with components of the post-synaptic specialization.
Identifier: GO:0098970
Parent terms: is a receptor localization to synapse; is a regulation of postsynaptic membrane neurotransmitter receptor levels; is a neurotransmitter receptor diffusion trapping
